cleavage furrow termination defective early emb WBPhenotype:0001886
Caenorhabditis elegans, WormEnrichr library RNAi Phenotypes WormBase 2018

Set type: genes associated with a phenotype

Genes (23):
klp-12 rme-1 par-2 zen-4 let-502 atn-1 gck-1 spd-1 gdi-1 rack-1 arx-1 cyk-1 air-2 bir-1 mlc-4 zyg-9 dyn-1 klp-7 klp-19 tor-1 tor-2 unc-44 plk-1
